Organism: Rattus norvegicus
Source: Alliance of Genome Resources disease annotations
Evidence codes: IEA electronic annotation

Associated genes (1):
- Chrna4 (cholinergic receptor nicotinic alpha 4 subunit): implicated via orthology, IEA based on Chrna4 (Mmu); IEA based on CHRNA4 (Hsa)

Disease: autosomal dominant nocturnal frontal lobe epilepsy 1
An autosomal dominant nocturnal frontal lobe epilepsy that has material basis in heterozygous mutation in the CHRNA4 gene on chromosome 20q13.
Identifier: DOID:0060682
Synonyms: ENFL1; epilepsy, nocturnal frontal lobe, 1; epilepsy, nocturnal frontal lobe, type 1
Parent terms: is a autosomal dominant nocturnal frontal lobe epilepsy
